# oxalate transport

Organism: Drosophila melanogaster
Source: Gene Ontology annotations
Aspect: biological process
Evidence codes: IDA direct assay

The directed movement of oxalate into, out of or within a cell, or between cells, by means of some agent such as a transporter or pore. Oxalate, or ethanedioic acid, occurs in many plants and is highly toxic to animals.

Genes annotated directly (3):
- CG5404 (uncharacterized protein): involved in, IDA PMID:40356774
- Prestin (prestin): involved in, IDA PMID:22321763; IDA PMID:22993075; IDA PMID:40356774
- CG5002 (uncharacterized protein): involved in, IDA PMID:40356774

Identifier: GO:0019532
Synonyms: ethanedioate transport; ethanedioic acid transport; oxalic acid transport
Parent terms: is a dicarboxylic acid transport
